# learning

Organism: Macaca mulatta
Source: Gene Ontology annotations
Aspect: biological process
Evidence codes: IBA biological aspect of ancestor; IEA electronic annotation; ISS sequence or structural similarity

Any process in an organism in which a relatively long-lasting adaptive behavioral change occurs as the result of experience.

Genes annotated directly (5):
- CNTNAP2 (contactin associated protein 2): involved in, IBA; IEA
- DRD1 (dopamine receptor D1): involved in, ISS
- NRXN1 (neurexin 1): involved in, IEA; IBA
- NRXN2 (neurexin 2): involved in, IBA
- NRXN3 (neurexin 3): involved in, IEA; IBA

Genes annotated directly: involved in, IEA (21):
- YTHDF1 (YTH N6-methyladenosine RNA binding protein F1)
- NPAS4 (neuronal PAS domain protein 4)
- SHANK3 (SH3 and multiple ankyrin repeat domains 3)
- RGS14 (regulator of G protein signaling 14)
- STRA6 (signaling receptor and transporter of retinol STRA6)
- NTRK2 (neurotrophic receptor tyrosine kinase 2)
- CHRNB2 (cholinergic receptor nicotinic beta 2 subunit)
- CIC (capicua transcriptional repressor)
- SLC8A3 (solute carrier family 8 member A3)
- ATAD1 (ATPase family AAA domain containing 1)
- NLGN3 (neuroligin 3)
- ATXN1 (ataxin 1)
- ATXN1L (ataxin 1 like)
- SHANK2 (SH3 and multiple ankyrin repeat domains 2)
- RELN (reelin)
- GHSR (growth hormone secretagogue receptor)
- NLGN4X (neuroligin 4 X-linked)
- APP (amyloid beta precursor protein)
- SLC8A2 (solute carrier family 8 member A2)
- SYT11 (synaptotagmin 11)
- SYNJ1 (synaptojanin 1)

Further genes annotated to more specific terms (22):
- ADCY3 (adenylate cyclase 3)
- BRSK1 (BR serine/threonine kinase 1)
- CHRD (chordin)
- CLSTN2 (calsyntenin 2)
- DEAF1 (DEAF1 transcription factor)
- DRD2 (dopamine receptor D2)
- EN1 (engrailed homeobox 1)
- FOXB1 (forkhead box B1)
- GPR88 (G protein-coupled receptor 88)
- HTT (huntingtin)
- LGMN (legumain)
- MAP1A (microtubule associated protein 1A)
- MAPK8IP2 (mitogen-activated protein kinase 8 interacting protein 2)
- MECP2 (methyl-CpG binding protein 2)
- NDST1 (N-deacetylase and N-sulfotransferase 1)
- NETO1 (neuropilin and tolloid like 1)
- NOG (noggin)
- RAPGEF3 (Rap guanine nucleotide exchange factor 3)
- SHANK1 (SH3 and multiple ankyrin repeat domains 1)
- SLC1A1 (solute carrier family 1 member 1)
- TAFA2 (TAFA chemokine like family member 2)
- TUBA4A (tubulin alpha 4a)

Identifier: GO:0007612
Parent terms: is a learning or memory
Child terms with annotated genes: associative learning (22); nonassociative learning (2); motor learning (2); observational learning (5)
